Transcription factor: mirr (mirror)
Species: Drosophila melanogaster
Database: TFLink, small- and large-scale evidence

Targets (2):
br, pip
